embryonic skeletal system development (GO:0048706)
Mus musculus, miEAA, GO Annotations indirect mature

microRNAs (105):
- mmu-miR-298-5p
- mmu-miR-7a-5p
- mmu-miR-466p-3p
- mmu-miR-7013-3p
- mmu-miR-3971
- mmu-miR-7026-5p
- mmu-miR-29a-3p
- mmu-miR-466a-3p
- mmu-miR-324-3p
- mmu-miR-7035-3p
- mmu-miR-425-5p
- mmu-miR-124-5p
- mmu-miR-466o-3p
- mmu-miR-466i-3p
- mmu-miR-503-5p
- mmu-miR-677-5p
- mmu-miR-362-5p
- mmu-miR-34a-5p
- mmu-miR-495-3p
- mmu-miR-6951-5p
- mmu-miR-301b-3p
- mmu-miR-200c-3p
- mmu-miR-669c-3p
- mmu-miR-200b-3p
- mmu-miR-146a-5p
- mmu-miR-1b-5p
- mmu-miR-24-3p
- mmu-miR-466n-3p
- mmu-miR-344d-3p
- mmu-miR-1192
- mmu-miR-20a-5p
- mmu-miR-5046
- mmu-miR-691
- mmu-miR-17-5p
- mmu-miR-7b-5p
- mmu-miR-466b-3p
- mmu-miR-7648-5p
- mmu-miR-1897-5p
- mmu-miR-669o-3p
- mmu-miR-468-3p
- mmu-miR-466d-3p
- mmu-miR-7233-3p
- mmu-miR-3074-2-3p
- mmu-miR-7042-3p
- mmu-miR-466e-3p
- mmu-miR-706
- mmu-miR-669a-3-3p
- mmu-let-7a-5p
- mmu-miR-431-5p
- mmu-miR-125a-3p
- mmu-miR-126a-3p
- mmu-let-7e-5p
- mmu-miR-466c-3p
- mmu-miR-1955-5p
- mmu-miR-210-3p
- mmu-miR-124-3p
- mmu-miR-1933-3p
- mmu-miR-669e-5p
- mmu-miR-142a-5p
- mmu-miR-126a-5p
- mmu-miR-206-3p
- mmu-miR-466q
- mmu-miR-709
- mmu-miR-340-5p
- mmu-miR-467f
- mmu-miR-26a-5p
- mmu-miR-136-5p
- mmu-miR-329-3p
- mmu-miR-543-3p
- mmu-miR-6380
- mmu-miR-3572-3p
- mmu-miR-297a-5p
- mmu-miR-362-3p
- mmu-miR-363-3p
- mmu-miR-34b-3p
- mmu-miR-29b-3p
- mmu-miR-466f-3p
- mmu-miR-7217-5p
- mmu-miR-3074-5p
- mmu-miR-384-3p
- mmu-miR-1929-5p
- mmu-miR-344e-3p
- mmu-miR-871-3p
- mmu-miR-186-5p
- mmu-miR-6945-3p
- mmu-miR-6927-3p
- mmu-miR-297b-3p
- mmu-miR-19b-3p
- mmu-miR-486a-5p
- mmu-miR-129-5p
- mmu-miR-5119
- mmu-miR-410-3p
- mmu-miR-467g
- mmu-miR-671-3p
- mmu-miR-106b-5p
- mmu-miR-669a-3p
- mmu-miR-181a-5p
- mmu-miR-3067-5p
- mmu-miR-1912-3p
- mmu-miR-5098
- mmu-miR-466m-3p
- mmu-miR-1a-3p
- mmu-miR-669m-3p
- mmu-miR-145a-5p
- mmu-miR-3065-5p
